# Lisch epithelial corneal dystrophy

Organism: Rattus norvegicus
Source: Rat Genome Database disease ontology annotations
Evidence codes: ISO sequence orthology

An epithelial and subepithelial dystrophy that is characterized by bilateral or unilateral, gray, band-shaped, and feathery opacities that sometimes appeared in whorled patterns and that has material basis in the MCOLN1 gene on Chr. 19.

Genes annotated directly (1):
- Mcoln1 (mucolipin TRP cation channel 1): ISO from CTD; ISO from OMIM; ISO from ClinVar PMID:11030752

Identifier: DOID:0060450
Synonyms: band-shaped and whorled microcystic corneal epithelial dystrophy; LECD
Parent terms: is a epithelial and subepithelial dystrophy; is a X-linked dominant disease
